Disease: neurodevelopmental disorder with cataracts, poor growth, and dysmorphic facies
Species: Xenopus tropicalis
Database: Alliance of Genome Resources disease annotations
Description: A syndrome that is characterized by impaired intellectual development with absent language and short stature and that has material basis in homozygous mutation in the INTS1 gene on chromosome 7p22.
Identifier: DOID:0070346
Synonyms: INTS1-RELATED CONDITION; NDCAGF
Parent terms: is a syndrome; is a cataract; is a Facies; is a Neurodevelopmental Disorders; is a Growth Disorders
Evidence codes: IEA electronic annotation

Associated genes (1):
- ints1 (integrator complex subunit 1): implicated via orthology, IEA based on INTS1 (Hsa), ints1 (Dre)
